pre-mRNA 3'-splice site binding
Danio rerio, Gene Ontology annotations

Binding to a pre-mRNA 3' splice site sequence.

Identifier: GO:0030628
Synonyms: pre-mRNA 3' splice site binding
Parent terms: is a pre-mRNA binding
Aspect: molecular function
Evidence codes: IBA biological aspect of ancestor; IEA electronic annotation

Genes annotated directly (2):
- slu7 (SLU7 homolog, splicing factor): enables, IEA; IBA
- u2af2a (U2 small nuclear RNA auxiliary factor 2a): enables, IBA
